# hsa-miR-4436b-5p

Organism: Homo sapiens
Source: Harmonizome dataset TargetScan Predicted Nonconserved microRNA Targets
Set type: microRNA
Association: target gene-microRNA associations predicted using nonconserved miRNA seed sequences
Measurement: association by computational motif search

Genes (434):
PIGY, CHD4, DDX60, RALGAPA2, NBEAL1, LRRC66, ZNF528, PPIP5K2, GPATCH1, TPST2, TIAM2, ZNF37A, SQLE, PHF10, PHEX, SRSF8, TM9SF1, NCK1, PIP4K2A, KIAA1217, KRCC1, CAMSAP1, GNA13, PRKACB, HILPDA,
PHLPP2, S100Z, IAPP, RNF139, HS2ST1, GNG11, SOHLH2, PDE12, GYS2, TPP1, ZFP62, STOX1, USP32, PARP4, SFPQ, RPGRIP1L, LMCD1, KLHL1, CCDC169-SOHLH2, PCP4L1, FOCAD, SLC38A4, ERAP1, TMEM170B, MKNK1,
MPPE1, RAB12, PTGER3, WDR33, DMRTA1, PCM1, CRPPA, ZNF268, BEND2, ENOX1, ESM1, PROM1, SMC4, MGAT1, SLC25A36, BTNL9, DCBLD2, SNRPA1, PPM1A, FAT3, PTGIS, LINC02901, GET4, MLLT10, HTR7,
MAPK1, COQ5, ZMAT4, BAG4, PSMF1, ANLN, MSL2, ALG13, TLE5, ZNF470, IKBKE, DBX2, ECM2, CD164, TENT5A, NECAB1, DIPK1A, ASXL2, ZSCAN4, PNRC2, MAP3K13, MTMR8, CUL2, SLC12A8, NPHS1,
UBXN10, MCM9, ARFGAP3, SLAIN2, ATF1, MON2, TRMT6, KIAA0319, ASCC1, NLRP1, HEPHL1, HAS2, FANCF, TRIM36, HNRNPH1, MMP13, NIBAN3, ZNF397, CBR4, SAMD12, NDUFAF4, NFX1, PTP4A1, TRIM13, CDC14A,
SPAG1, THRB, MAN2A1, CA5B, PSMD7, RAD51AP1, USP6, OSTM1, TSPAN2, GLRA3, UGT2B17, NAA30, ANKEF1, GINS4, GDPD2, USH2A, RNF20, PSMD5, UGT2B15, INO80C, NIPBL, ARPC5L, TVP23B, NAA15, OXTR,
PFKM, TVP23C, ARMC10, TBCEL, PKP4, RAPGEF2, PCMTD1, ANO7, SMN1, ZNF217, KDM3B, DYNAP, SYCE1, SAMD8, HEATR1, SMN2, MYOZ2, CLDN12, KLK5, LOXL4, COX16, NSF, MCCD1, OLFML1, HMHB1,
CAMK1G, CATSPERT, ZFAND3, ZNF605, TBK1, NAPG, TBX3, ULK2, AKTIP, GFOD1, TINF2, RTN4RL1, SYNJ2BP-COX16, RPL35A, ATG5, ZNF280D, ITGA11, TOR3A, FAM111B, ATXN3, ABCC9, SELENOK, ALDOB, AGFG1, GALR1,
LSM14B, CTPS2, ECHDC1, BCAP29, SLC25A15, SPATA13, DRC4, DTX3L, BAGE3, BAGE2, NFS1, CIP2A, EIF3J, RUFY3, GALNT8, RNLS, BAGE4, CD86, SUCO, STK16, BAGE5, TLCD3A, DTWD2, RGS21, RNF149,
ERICH3, CYLC2, CDO1, SLC10A7, ZNF649, HCRTR1, FDFT1, UBE2Z, SPIN4, FPR3, WHR1, DUSP8, HADHB, YWHAQ, PDP1, KRT38, CASD1, GIMAP1, SGIP1, TTLL11, SETDB2, ZNF547, OTUD1, CALHM5, OGFOD1,
ADGRL4, MRPL45, TAF5L, FLNB, KCNA3, LINC02908, ZNF672, INO80, CDK20, PRR23C, LAPTM4B, NYNRIN, RRAS2, ADARB1, ZNF618, N4BP2L1, NR1H3, LNPK, ZNF287, ZCCHC8, CISD3, KLHL27, BTN1A1, SAMTOR, NBR1,
PTBP3, DCK, MEP1B, POF1B, SLC30A4, ANTXR2, COX19, TMCO1, TTC19, NRSN1, ZNF236, GOSR2, CCDC80, PCDH9, MCFD2, PAM, DBF4, SLC30A5, ZNF548, PLEKHA5, IQGAP1, FAM162B, CEP44, CDK17, CADM2,
SERP1, MKRN2, CHRNB2, CAPRIN1, C6orf89, CYP19A1, SDHAF2, ERMAP, HTR2A, PHYH, FOXK1, HAND2, TCAF1, MCRIP2, PRSS16, TNFSF10, RPAIN, PEF1, ZNF461, GRK5, PSMD14, MARCKS, ZBED2, PATE4, NEK11,
IL17D, SH2B3, RTCB, SLC12A2, CCDC144A, AASDHPPT, PHF20L1, GBP5, SART1, STXBP5L, DIRAS1, LRRC2, DENND6A, LPL, GNB3, ZHX2, NDUFB6, KHDC3L, SLC8A1, KCNIP4, PCDH7, DCLK3, MARCHF8, SALL3, NRP1,
ANKRD26, RNF169, MAPK1IP1L, ABCC1, ZFY, CHM, AEBP2, ZSCAN18, ZFR, PGM5, XPO4, STARD4, ETV1, EGLN3, RNF145, LZIC, CTC1, TSR2, PTGES3, SELENOP, ZMYM6, PNN, L3MBTL4, DPT, HSPB7,
KMO, BIN2, DENND3, YPEL5, ZNF35, GLCCI1, C1orf115, FBLN2, PLPP5, CASP3, ATP8A1, FAM86B2, ENPP5, TAOK3, FAM86B1, PLD5, COA5, SYVN1, CLEC14A, GARIN1B, TMC7, CXCL8, ATP5MC3, NDUFA5, PDK2,
ZNF197, CCDC68, VPS29, ROCK1, CFAP418, SREK1, TAOK1, FBN3, MRPL15, PDHX, YES1, TMEM151A, GCSH, SNX7, ACAD11, ABRA, MLC1, KIRREL1, LINC02872, CTTNBP2, TBC1D8B, SLC39A12, NAP1L1, PCMTD2, SCN5A,
SMARCA5, VDAC1, SEPHS1, CYP8B1, CC2D2A, UGT3A1, UNC119B, KL, CASTOR3P

Link: http://www.targetscan.org/cgi-bin/targetscan/vert_70/targetscan.cgi?mirg=hsa-miR-4436b-5p
